inner cell mass cell fate commitment (GO:0001827)
Mus musculus, miEAA, GO Annotations indirect mature

microRNAs (9):
mmu-miR-10b-5p, mmu-miR-3073a-5p, mmu-miR-10a-5p, mmu-miR-3072-3p, mmu-miR-302a-3p, mmu-miR-331-3p, mmu-miR-339-5p, mmu-miR-665-3p, mmu-miR-706
